Organism: Candida albicans SC5314
Source: Candida Genome Database phenotype annotations

Genes whose perturbation gives this phenotype (5):
- RCH1 (Rch1p): null, homozygous diploid, classical genetics PMID:22530691
- PMC1 (calcium-transporting ATPase): null, homozygous diploid, classical genetics PMID:12753189; null, homozygous diploid, classical genetics PMID:30728284
- ERG3 (C-5 sterol desaturase): null, homozygous diploid, classical genetics PMID:29789366
- PHR1 (Phr1p): null, homozygous diploid, classical genetics PMID:37723578
- VMA2 (H(+)-transporting V1 sector ATPase subunit B): repressible, heterozygous diploid, classical genetics, repressing conditions (doxycycline) PMID:25038082

Phenotype: resistance to chemicals: decreased (calcium dichloride)
Parent terms: is a resistance to chemicals: decreased
